response to zinc ion
Rattus norvegicus, Gene Ontology annotations

Any process that results in a change in state or activity of a cell or an organism (in terms of movement, secretion, enzyme production, gene expression, etc.) as a result of a zinc ion stimulus.

Identifier: GO:0010043
Synonyms: response to zinc
Parent terms: is a response to metal ion
Child terms with annotated genes: cellular response to zinc ion (19); stress response to zinc ion (2)
Aspect: biological process
Evidence codes: IBA biological aspect of ancestor; IDA direct assay; IEA electronic annotation; IEP expression pattern; ISO sequence orthology; ISS sequence or structural similarity

Genes annotated directly (52):
- Hamp (hepcidin antimicrobial peptide): involved in, IEP PMID:21430246
- Asl (argininosuccinate lyase): involved in, IEP PMID:11686772
- Crip1 (cysteine rich protein 1): involved in, ISO; ISS PMID:7999070
- Ggh (gamma-glutamyl hydrolase): involved in, IDA PMID:2400760
- Otc (ornithine transcarbamylase): involved in, IEP PMID:11686784
- Gsta4 (glutathione S-transferase alpha 4): involved in, IEP PMID:20553223
- Aldob (aldolase, fructose-bisphosphate B): involved in, IDA PMID:12721403
- Pln (phospholamban): involved in, IDA PMID:23812383
- Ca2 (carbonic anhydrase 2): involved in, IEP PMID:16140947; IEP PMID:17761013
- Vim (vimentin): involved in, IEP PMID:22017769
- Ass1 (argininosuccinate synthase 1): involved in, IDA PMID:11686784
- Acp5 (acid phosphatase 5, tartrate resistant): involved in, IEP PMID:19369052
- Lta4h (leukotriene A4 hydrolase): involved in, IEP PMID:17985342
- Mir31 (microRNA 31): involved in, IEP PMID:32123074
- Hmbs (hydroxymethylbilane synthase): involved in, IEP PMID:8582750
- Apoe (apolipoprotein E): involved in, IEP PMID:1883846
- Abcc8 (ATP binding cassette subfamily C member 8): involved in, IDA PMID:15613469
- Arg1 (arginase 1): involved in, IEP PMID:11686772
- Bglap (bone gamma-carboxyglutamate protein): involved in, IEP PMID:19506366
- Khk (ketohexokinase): involved in, IDA PMID:12721403
- Slc39a13 (solute carrier family 39 member 13): involved in, IEP PMID:20859692
- Vcam1 (vascular cell adhesion molecule 1): involved in, IEP PMID:20128680
- Gsk3b (glycogen synthase kinase 3 beta): involved in, IDA PMID:27295130
- Ddx19a (DEAD-box helicase 19A): involved in, IEP PMID:15361827
- Pten (phosphatase and tensin homolog): involved in, IEP PMID:18054565
- S100a9 (S100 calcium binding protein A9): involved in, IEP PMID:19111725
- Slc30a8 (solute carrier family 30 member 8): involved in, IBA
- Alad (aminolevulinate dehydratase): involved in, IDA PMID:3987589
- Sod2 (superoxide dismutase 2): involved in, IEP PMID:20128680
- Aanat (aralkylamine N-acetyltransferase): involved in, IDA PMID:10451024
- Slc30a5 (solute carrier family 30 member 5): involved in, ISO
- Mt1a (metallothionein 1a): involved in, IEP PMID:17074742
- Pam (peptidylglycine alpha-amidating monooxygenase): involved in, ISO
- Slc30a2 (solute carrier family 30 member 2): involved in, IBA
- Ireb2 (iron responsive element binding protein 2): involved in, IEP PMID:24024381
- Atp7b (ATPase copper transporting beta): involved in, IEP PMID:12840169; IEA
- Apobec1 (apolipoprotein B mRNA editing enzyme catalytic subunit 1): involved in, IEP PMID:10498758
- P2rx7 (purinergic receptor P2X 7): acts upstream of or within, ISO
- Slc30a4 (solute carrier family 30 member 4): involved in, IEP PMID:12421840; IBA
- Slc30a3 (solute carrier family 30 member 3): involved in, IBA
- Atp7a (ATPase copper transporting alpha): involved in, IEP PMID:12840169; IEA
- Haao (3-hydroxyanthranilate 3,4-dioxygenase): involved in, ISO
- Cps1 (carbamoyl-phosphate synthase 1): involved in, IEP PMID:12840196
- Krt14 (keratin 14): involved in, IEP PMID:16140947
- Slc18a2 (solute carrier family 18 member A2): involved in, IEP PMID:20553223
- Lck (LCK proto-oncogene, Src family tyrosine kinase): involved in, IEP PMID:14652378
- P2rx5 (purinergic receptor P2X 5): involved in, IDA PMID:12237343
- Th (tyrosine hydroxylase): involved in, IEP PMID:20553223
- D2hgdh (D-2-hydroxyglutarate dehydrogenase): involved in, IDA PMID:15070399
- Cyp3a9 (cytochrome P450, family 3, subfamily a, polypeptide 9): involved in, IEP PMID:11705462
- S100a8 (S100 calcium binding protein A8): involved in, IEP PMID:19111725
- Hvcn1 (hydrogen voltage-gated channel 1): involved in, IEA; ISO

Further genes annotated to more specific terms (19):
- Mtf1 (metal-regulatory transcription factor 1)
- Slc30a1 (solute carrier family 30 member 1)
- Slc30a10 (solute carrier family 30, member 10)
- Grin2a (glutamate ionotropic receptor NMDA type subunit 2A)
- Gpr39 (G protein-coupled receptor 39)
- Tspo (translocator protein)
- Mt3 (metallothionein 3)
- Glra2 (glycine receptor, alpha 2)
- Glra3 (glycine receptor, alpha 3)
- Creb1 (cAMP responsive element binding protein 1)
- Mt2 (metallothionein 2)
- Gabrg2 (gamma-aminobutyric acid type A receptor subunit gamma 2)
- Parp1 (poly (ADP-ribose) polymerase 1)
- Glra1 (glycine receptor, alpha 1)
- Gabrb3 (gamma-aminobutyric acid type A receptor subunit beta 3)
- Dpys (dihydropyrimidinase)
- Mt4 (metallothionein 4)
- Kcnk3 (potassium two pore domain channel subfamily K member 3)
- P2rx4 (purinergic receptor P2X 4)
